GOBP_POSITIVE_REGULATION_OF_DEVELOPMENTAL_PROCESS
Homo sapiens, MSigDB 2026.2.Hs, GO biological process

positive regulation of developmental process

Exact source: GO:0051094

Members (1194):
PF4, ECM1, ZNF335, PSEN1, SAP30L, ROBO3, DNM1L, RHOH, GRM5, RAG1, IL17A, ZFYVE27, SHOX2, SNW1, ANAPC2, GDF5, ITGA5, SOX13, MTDH, BEND6, BRD9, PLA2G10, RANBP3L, SMARCE1, SHLD2,
CAPRIN2, TRPM4, FBXW8, ISLR, MIR221, PRMT3, DISC1, NEDD9, CCDC18, EZR, AMIGO1, FGFR1, ZBED2, MAML1, TAOK3, VEGFC, DVL3, MYOD1, RBPJ, TRIM32, HSF1, ROBO2, GDF7, SYT17, WNT3A,
FOXN1, IMPACT, PDCL3, SUDS3, MAP3K5, DHX37, DAB2, CPNE8, PLA2G5, DLX1, CLDN5, TMEM119, IL4R, TRPV2, STAT1, CDH5, YAP1, NEURL1, GATA1, CPNE6, ACVRL1, IQSEC2, SOX8, NOTCH2, ARID1A,
JMJD8, SFRP4, TGFB2, TGFBR3, LAMA1, MIR19B1, TGFBR1, THBS1, AKT3, TWIST1, RIN2, SH3PXD2B, APLNR, MIR451A, ANGPT2, LCN2, BCL7B, IL1RAPL1, MIR99B, FOXP3, PIAS1, AGR2, TET1, MIR509-1, SSBP3,
ARID1B, CALCA, PRKCB, NLRP2, MAP3K13, HCLS1, TFE3, RELN, EMILIN1, DLL1, ATP2B1, CMA1, ZFPM2, FOXC1, MIR208A, CAMK2B, FZD1, CLCF1, ZNF219, APOE, PIK3CD, TM4SF19, GAB1, SINHCAF, ERBB4,
DHX36, BCL7C, CARM1, ATP11A, ADAM8, FLT1, ZNF703, ITGAX, LTBP3, KRT2, MTCH2, AP3B1, CCN2, PLXNC1, RAPGEF2, JCAD, RNF157, PPARGC1B, SLITRK2, ADRA2B, CLSTN2, S100B, PROC, TRAK1, KRT17,
TP73, SPI1, SLITRK1, SOX11, SYNDIG1, IL23A, DKK1, SLC23A2, SHOC2, UNC13A, MIR17, RUNX3, APELA, SMAD7, RGCC, MACROH2A1, SULT1E1, ZNF322, NRP1, ASCL1, NEUROD4, ADRA2C, MDK, WT1, MIEF1,
NAP1L1, ITGB2, SPEN, CLCN2, MARCHF5, WDR62, TESPA1, PLXNB2, MIR214, ING1, LRG1, C5, NTRK1, ZNF385A, SOD2, GJA1, HMGA2, SULT2B1, FZD9, DDR2, SMOC2, PAXIP1, MSX1, RXRB, RXRA,
POU4F1, NR2C2, ACTB, SOX12, NLRP7, HGF, TNXB, NCOA2, GDF6, VIM, NACA, CD46, TMIGD2, XBP1, MIR143, ACVR2A, GDI1, CSF3, CPNE1, MIR206, RTN4, AR, C3AR1, RFX3, ACACB,
AGER, MIR548C, PRKCI, PDGFB, RPS6KA3, CD36, CD27, IL36B, TNFSF9, JAK1, DBN1, INSM1, IL1B, SMARCA2, TRPC5, GHRL, E2F1, ITGB1, SOX10, RBBP4, MIR27A, YME1L1, RBM4, CAPRIN1, OBSL1,
THBS2, TCF15, IL4, CAMK1, CAMP, COPS3, MFF, KIT, FGF18, SMARCD2, HOXD3, LTA, MIR29B1, EZH2, SYK, MYC, RUFY3, AQP1, WNT3, SDCBP, BMP1, NCOA1, PRKCH, CCL19, BOC,
MIR511, HSPA1B, HAP1, RARA, DNAI3, KAT8, CCR1, PBRM1, MMP14, VASH2, VNN1, CCN6, VSTM5, NME2, KRT10, RCOR1, MAPRE3, FGF1, ZNHIT1, EMILIN2, ZC3H12A, NINJ1, HOXB4, SIX4, CITED2,
RIMS1, VEGFB, ENG, STOX1, RBBP7, MUL1, COBL, TENM4, PKDCC, CEACAM1, WDFY2, CHI3L1, MIR1224, CDC20, VDR, MICOS10-NBL1, ANGPTL3, RUNX2, GLI2, GRIP1, CX3CR1, AMTN, LIG4, ZEB2, ETS1,
MIR146A, TNN, EFNA5, SLC4A2, FOXJ1, JAG1, EPHB2, GPC1, OCSTAMP, CYP1B1, BMP2, SORL1, SMAD5, IL1A, CSF1, SLC8A1, IL12RB1, DPF3, FOXM1, TIE1, MIR27B, ADAM7, IL20, ATOH1, IFNG,
SRPX2, MIR378A, AKIRIN1, INPP5D, NPNT, BRINP2, DUSP10, FFAR4, SMURF2, IL12B, CASP8, ADCY10, BMP5, MACF1, PLD6, KLF4, MIR92A1, IL5, MYF6, FBXO5, MUSTN1, WNT7B, PIM1, PPP3CA, PKM,
RASAL1, SKIL, SHANK1, MEF2C, CREBL2, SMYD1, LIF, SMARCC1, STAT5B, IL34, IL23R, BIN1, SOCS1, NRG1, TMEM64, CCBE1, POU4F2, WNT6, DCN, MAD2L2, PKP1, DCT, MIR34A, VLDLR, ST8SIA2,
TSPO, HMGB1, SCIN, NEUROG1, DLK1, WNT7A, WNT5B, ADAM12, HEYL, ADIRF, EMC10, NFKB1, RRAS, MAPK1, CACNG7, PRKDC, BRINP1, RAB21, HSPB6, PAX8, CMKLR1, MISO1, ACVR2B, F11R, KITLG,
PLAG1, AXIN2, SMARCD1, PTK2B, C3, SIN3A, TLR9, MYF5, C5AR1, LRRC4B, IRGM, GAS6, MEGF8, ANXA1, MSR1, MIR133B, SIRT2, ANKRD54, TGFB1I1, PMS2, KDF1, TNFSF4, GHRH, MIR1908, BICRAL,
PRMT1, MIR132, SMO, GDPD5, TLR3, MAP1B, ANXA3, LRP8, ESRRB, CCR3, MIR1-1, CD4, WNT1, PLCB1, IL13RA1, NCKAP1L, CPNE9, MIR486-1, SLITRK3, WNT4, KL, SERPINF1, ARRB2, IL2RA, COL1A1,
F3, MIR424, MALT1, MIR519D, ADGRV1, NR5A1, MIR200C, SP1, MIR181A2, HTN1, MYDGF, EVI2B, LPAR1, NLGN1, PRMT5, LRP3, MMD, BRCA1, MIR431, HPSE, TGFBR2, BMPER, POU5F1, RIPOR2, EFEMP2,
GPRASP3, PADI6, MIR204, NGF, TFAP2A, MIRLET7B, ZFHX3, AURKA, ATRAID, CYBB, DRD2, NFATC3, EPO, TWF2, BAIAP2, GCNT2, ENPP2, ING2, SOX5, UTP25, PIK3R6, HAX1, FXR2, GATA5, DCSTAMP,
HMOX1, CPNE5, ODAPH, ISG15, INS, SCARF1, MIR21, METRNL, PARP6, HSPA1A, SFN, BMP6, MIR142, MPL, SS18, TBX1, FIS1, SYT3, TAPT1, EPHA1, TREM2, MAP6, PUM2, OSR1, MESP1,
MIR130A, IL13, ALK, NRXN1, SUCO, SMURF1, VSIR, RHOB, SOX9, MIR19A, LEF1, LGR4, MIR137, IL6ST, NOS3, CSRP3, ANO6, RAC1, MACROH2A2, MIR199A1, DAB2IP, OXT, MIR181B1, NOTCH4, ARID2,
BTK, TTBK1, MIR126, SYT1, MIR106A, VWC2, TNFRSF11A, NUDT21, DLG4, LRP5, DMD, CXCL12, CXCR3, MYOCD, SRY, SYAP1, GDPD2, NSRP1, KLHL25, NKX2-5, HIF1A, VIL1, PLA2G3, OPA1, LILRB4,
TGFB1, BCL6, TNFSF13, IL7R, LILRB2, ZBED3, PIEZO1, GPER1, GPR65, GPM6B, PRKD1, FGF2, AGTR1, LYN, CD74, GREM1, CAPN3, AGRN, SCX, TENT5A, HOXB7, GLIPR2, CHODL, RALBP1, IL10,
IFITM1, BASP1, SLITRK5, TIAM1, OXTR, BMP7, RLN2, ZHX3, ZBTB16, PTGS2, NFE2L2, INSR, PTH, TAL1, NFKBIZ, BRMS1, OLFM2, KAT5, TJP1, CUL7, SMAD2, ZDHHC15, PML, WNK1, ZNF304,
MCUB, CR1, CDS1, MIR222, HOXA11, BTG1, TBXA2R, LTF, RASGRP1, BMPR2, ZEB1, ADM2, BRD1, PLCG1, MIR499A, RHEX, HYAL1, DDAH1, TERT, NUMBL, C1QBP, CTNNBIP1, SLC7A5, ASXL2, TCF4,
TNFSF11, FRZB, GLI1, IL6R, LRRC8A, CCNB1, EGR2, RBM24, ARID4A, RHOA, MSH2, LBX2, ACTL6B, KMT5C, RAB7B, PNP, BCL7A, ID2, KAT7, FGFR2, ANKRD27, MLH1, MIR30B, GATA3, CTNNB1,
ITSN2, SEMA4D, SOX15, P2RX7, BMPR1A, TP63, GDNF, KMT5B, NKAP, BRD7, BRD2, C21orf91, BMP10, NLGN2, CRB2, NBL1, REST, SPINT1, NID1, BDNF, BAMBI, LLPH, PTPRZ1, SHANK3, DICER1,
SACK1A, CBFB, EPHB1, SP7, TMPRSS12, CXCL8, LAMC1, TMEM79, PLXND1, ARHGEF2, STAT3, SS18L1, LHX1, ASB4, PA2G4, IL7, BRINP3, PPARD, RAMP2, SERPINF2, PROX1, CDK1, LAMB2, ITGB8, SOCS5,
HOXA5, CNTF, HSPB1, NKX6-1, BMPR1B, DLG5, EEF2K, JAK2, SLIT2, MTOR, ZNF488, NUMB, DSCAM, CORO1B, MIR125B1, FGF8, PDCD6, RGS14, PARP1, THPO, MIMS2, NOG, NTRK2, XKR8, TBX5,
MED1, S100A1, CSF2, KCTD11, VPS35, MIR29A, CUX1, WNT5A, LRRC4C, BCLAF3, HIPK2, TBX20, PPIB, NLRP3, MAGED1, LIMK1, ZFP36L1, AAMDC, CDKL3, AXL, GFAP, AGGF1, PLA2G2A, OVOL2, IGF2,
SERPINE1, MIR20A, PDPK1, SPIRE1, CCL11, SLC20A2, IPO7, ALX1, MIR140, GAL, METRN, LGALS9, APOB, SHLD3, ADNP, APP, AGTR2, PLS1, SLC6A6, PCID2, PCP4, PLXNB1, XRCC6, BICRA, KDM1A,
TLE6, NFKBID, KAT2A, EDN3, CCL24, GLI3, HMCES, IHH, AGT, PPP1R13L, LAMB1, PGAM5, FZD3, MIR31, KHDC3L, CBX4, MIR20B, ATOH8, GATA6, SEMA5A, KDR, PRKCA, MRTFB, AMBRA1, MIR30A,
MDM2, FUT1, CDKL5, NEUROD1, ACTN3, MTURN, NAPEPLD, SH3GL3, BLOC1S5, DLX2, MIR185, NR6A1, RARRES2, SNAI1, FAXDC2, SIX1, MMRN2, MIR590, ZC4H2, FOXD1, WFDC2, FST, MIR548D1, EDN1, RACK1,
CLIC3, SMAD4, RBM19, SOX4, TNFRSF1A, PRL, HLA-DRB1, MAPT, BNC1, MIR18A, ZNF268, PCK1, DSP, CEBPB, CXCR4, NTN1, MIR3648-1, FES, ACVR1, NODAL, NOTCH1, IL4I1, MIXL1, MAPK9, BRD4,
GHRHR, GDF10, ABCB10, SAP30, BAD, GH1, LOXL2, TNF, TRADD, PTGER1, MIR210, MAPK14, SHTN1, RAP1A, CYP27B1, FMR1, LPL, NPTN, TGFB3, PTN, GATA4, MAPK11, IL6, CYP26B1, PLXNB3,
TRIM16, EP300, IL1RAP, CLSTN1, NR5A2, ENAM, CFTR, DVL2, IL2RG, LAMA2, DSG1, ZNF365, ABL1, HK2, BMP4, PRDM14, VHL, SHLD1, RPS6KA1, SMAD3, GOLGA4, ITSN1, LEP, LMO3, FBN2,
MIR9-1, PITHD1, EPHA4, CCN5, ZNF16, IGF1, CD24, ECT2, JUP, TMEM100, CD80, INHBA, ACTL6A, EPHB3, ACVR1B, GDF2, ACIN1, IL2RB, NR1H4, AKT1, FOXO6, NPPC, NUMA1, CREB1, IL18,
SASH1, SFRP1, DPF2, SFRP2, CCN4, MIR150, ARHGEF7, OTX2, PAX2, ROBO1, PAK1, PHF10, RIMS2, MIR125A, CPEB3, STAU2, CHRNA7, ZBTB1, TEK, GHSR, CLEC7A, PACSIN1, GATA2, MCU, CD34,
RALA, GDF3, PLAA, FOXA2, MIR22, MME, GHR, HLA-G, IGFBP3, SHH, FZD4, BTC, NELL1, SERPINE2, ALOX15B, ZMYND8, PTGIS, ARMCX5-GPRASP2, NEUROG3, RETN, SYDE1, PPARG, HDAC1, SRF, TCF3,
TNFRSF1B, SEMA7A, RASSF10, GRID2, MMD2, SLC30A1, BLOC1S6, PDPN, L1CAM, NEUROD2, AKAP6, POR, EEIG1, MIRLET7G, PAK4, ANGPTL4, EGF, TESC, MYOG, SMARCB1, FOXO3, TRIB1, HDAC2, PAFAH1B1, SAP130,
AGO2, BMAL1, HNRNPU, MYLK3, SOX6, CORO1C, S1PR2, HIPK1, OSR2, SIRT6, PRKCZ, NRDC, SEMA4A, MIR133A1, MYB, CX3CL1, CD40, BCL9L, TP53BP1, CTH, DSG2, ZMIZ1, CDH2, MAPK12, SYT2,
SMARCA4, STIM1, NOCT, SRC, MIR342, NCOA3, MAG, LNCPRESS1, ZP3, OPRM1, PRKN, EFNB2, PRKAA1, B4GALT5, SYT4, SPRR5, BCL11A, PRKG2, VEGFA, WWTR1, MIR145, GRN, RET, CCN1, DPF1,
BNIP3, SMARCC2, SART1, NLRP5, TYROBP, LRP2, LBH, ZAP70, ZFP36, CUX2, ELAPOR2, FNDC5, FXR1, SLITRK6, TRAF6, CNR2, OOEP, RIF1, FOXC2, TFRC, RREB1, ITGB3, SIRT1, GLUL, KRT14,
NLGN3, MYRF, MEDAG, CLSTN3, OLFM1, HSP90AB1, ISLR2, PROM1, SMARCD3, SCUBE3, ADM, IL2, EMP2, OGT, PPP1CC, TGM2, VSTM2A, MIEF2, RIPK1, AMELX, MIR199B, FADD, FGF20, CCN3, HIF1AN,
DDRGK1, ANGPT4, WNT2, NRCAM, HMGB2, FERMT2, QKI, RUNX1, PTK2, PTPRD, ISL1, TNFSF12, CFL1, ADD1, SMAD1, ARID4B, DAG1, SLITRK4, ZG16B, TCF7L2, GSK3B, TBX2, ARNT, CD86, LMOD3,
ADIG, MSTO1, RPTOR, HES1, ILK, DVL1, TBC1D24, BRMS1L, ETV4, NEDD4L, ALOX5, HLA-DRA, RAPGEF3, VEZF1, PRKD2, DDHD1, SPHK1, PINK1, ZBTB7B
